# ABprpppppp

Organism: Caenorhabditis elegans
Source: Alliance of Genome Resources curated wild-type expression

embryonic cell

Genes expressed here (5):
- egl-18 (Putative transcription factor egl-18): (Nematoda Life Stage, in situ reporter) PMID:11532911
- elt-6 (Transcription factor elt-6): (Nematoda Life Stage, in situ reporter) PMID:11532911
- mab-5 (Homeobox protein mab-5): (Nematoda Life Stage, in situ reporter) PMID:1363090
- pal-1 (Homeobox protein pal-1): (Nematoda Life Stage, immunohistochemistry) PMID:11133155
- ten-1 (EGF-like domain-containing protein;Teneurin-1;Tox-GHH domain-containing protein): (Nematoda Life Stage, in situ reporter) PMID:15936327

Identifier: WBbt:0006430
Parent terms: is a embryonic cell
